# Frizzled protein

Organism: Homo sapiens
Source: Harmonizome dataset InterPro Predicted Protein Domain Annotations
Set type: protein domain
Association: protein-protein domain associations by sequence similarity to domain signatures
Measurement: association by computational motif search

Genes (11):
- FZD6 (frizzled class receptor 6)
- FZD9 (frizzled class receptor 9)
- FZD7 (frizzled class receptor 7)
- FZD1 (frizzled class receptor 1)
- FZD4 (frizzled class receptor 4)
- FZD3 (frizzled class receptor 3)
- FZD2 (frizzled class receptor 2)
- SMO (smoothened, frizzled class receptor)
- FZD10 (frizzled class receptor 10)
- FZD5 (frizzled class receptor 5)
- FZD8 (frizzled class receptor 8)

Link: https://www.ebi.ac.uk/interpro/entry/IPR000539
